# H3K4me3 kidney epithelial cell hg19

Organism: Homo sapiens
Source: Enrichr library ENCODE Histone Modifications 2015
Set type: genes marked by a histone modification in a cell type, from ChIP-seq
Resource: http://genome.ucsc.edu/ENCODE/downloads.html

Genes (1936):
AS3MT, SEZ6L2, PHF8, JAZF1-AS1, MFSD1, MEX3A, TMEM178A, MPPED2, LDHC, SPTSSB, C1R, KDR, SLITRK3, SHISA3, PYGO2, CA13, SLC6A6, MTARC2, POU2F2, IPO13, TLR3, GTF2A1, RIMS3, HNRNPUL2-BSCL2, RAB42,
SACK1B, CNNM2, PSMB2, MLST8, LOC728084, BID, HIPK3, CA5B, DDX39B, TWIST1, CLN5, CRYZ, SEC23B, KIF3A, SEL1L3, MARVELD1, ELP1, LYRM4, LOC645513, EGLN3, RHOC, BTAF1, ZNF446, ZXDB, TOB2P1,
IFIH1, BCL2L1, DHX30, GFRA2, PBXIP1, PCDHGC4, H2BC15, THAP8, VPS37C, RGCC, PIEZO1, SLC9A8, KPNA3, WDR26, CAMSAP1, LOC388588, C3orf80, PPP2R5A, EIF4E1B, KCTD21, ANO5, ANKRD20A5P, BIRC3, G0S2, PEX11B,
NDUFA11, H3C13, UBE2E2, FSIP1, LOC100506394, BRSK1, ADAM33, GABPB2, SIX4, ZNRF2P2, YAE1, ENO1-AS1, LOC440700, DPP3, LATS1, PANK4, COCH, CDK5R1, LOC400752, ENOSF1, ATP6V1A, MYB, UBE2I, SPMIP4, MN1,
CPPED1, RNF212, SEC11A, SH3GL2, CDK11B, NRXN3, FARP1, MROH8, NRM, MAP2K2, LOC643770, VWA1, DALRD3, KCNA3, ZNF148, CGREF1, KCNK6, LOC100286793, NTPCR, UBAC2, SLC9A2, LOC728855, LTBP3, SLC71A2, HOXB4,
MAST2, EIF4ENIF1, TENT5D, LOC100128252, STIM1, EML6, CTDNEP1, LOC338651, GMEB2, ZNF488, CNOT9, CUL1, DLX2, WBP1, IFT25, C2CD2L, LOC728752, ZNF133, SP1, CSPG4, MICAL1, CCDC38, KCND2, BTBD2, TRAF3IP2-AS1,
CA12, JDP2, TMEM144, PPP6R1, MTMR2, SCAMP2, RBCK1, MXI1, SNAP47, SNORA13, TMEM131, LIN9, CA2, LOC100287036, CARD8-AS1, LOC100130950, GPR135, CORO1A, GLT8D1, DNAH8, UAP1L1, LINC00574, LEMD2, MSRB3, ADAT3,
BAALC, FBLN7, KIF1B, COQ2, IDE, DOCK3, BLOC1S4, TNRC6B, ARID5B, MIR638, PRKAR1B, STK32B, ZCWPW1, CHRDL1, NUDT4, UCHL3, CDON, TSGA10, H4C1, ZNF335, EFHD1, FOXO4, LIX1L, MIRLET7I, FZD2,
MIR423, ZNF414, LOC100506649, CCDC85A, WASHC2EP, PID1, ZBTB44, RNF38, KIAA0513, MIXL1, EML5, MARCHF9, PKIG, UBE2S, SNORD74, NBPF1, DNMT3B, CCDC180, TXLNB, GBE1, BPTF, KCTD16, C8orf48, EXTL1, TBX6,
LINC00473, NPR3, EP300, CCKBR, SLC35E4, LOC100507589, EFNB2, TONSL, GPR162, PCBP2, FGFR4, FAM86DP, AP4S1, TMEM8B, PRSS12, TERF1, FANCF, TUBB6, MARCHF4, ERVK13-1, DISP3, A1BG, PLD5, MAP2K6, ZNF787,
TECPR1, HIGD2A, JTB, OASL, BOK, TRAF5, SRP54, TASOR, ZDBF2, LOC644554, ZNF493, SNORA50C, PCYOX1, PIGS, APOL2, MYRIP, NEK8, TADA3, GADL1, YY1AP1, KLC4, ZFAND1, KCTD11, POU3F2, HPDL,
HUNK, PIGV, NRK, BRD3, RBBP6, H2AC16, LYSMD2, DCPS, CADPS2, IVD, KLF13, PAXIP1, PTGER4, REXO4, MB21D2, YIPF6, PDIA3, ZNF274, SSTR2, HOXD11, PTPRZ1, PYCR1, YTHDF2, TSPYL2, ZNF815P,
RABL2A, PSIP1, HEXA-AS1, LOC440173, MYCBP2, MIR3655, KCTD20, XKR4, TNFRSF10B, ZNF658, ZXDA, TSHZ2, HSD17B7P2, RGS22, SMURF2, SEC22C, LOC728739, IFI27L1, ZNF574, MRPL28, NRP2, YWHAQ, CPE, BCL3, P3H3,
CORO7, HYDIN, LACC1, RPL15, NECAB1, FAM47E, H2BP1, CNKSR1, CIDECP1, GLIPR1L1, GRB14, JADE3, SLIRP-OT1, JOSD2, AP3B2, RTN1, CLCN4, KIAA1586, PAK6-AS1, LOC153684, TTLL9, PGBD1, PDAP1, POGK, RIPPLY3,
ZNF395, MIR4638, OGFR, FAN1, SLC25A10, STX1B, LRP12, DECR1, IFT80, LOC389023, LOC100506433, NAP1L4, TRAPPC4, DZIP1L, DCLK2, NOG, MADD, LMF1, MAP4, KIF21B, TRIM47, QDPR, SNORD65, THAP7-AS1, COPS8,
RALGPS1, DSE, CLPB, GPR27, MRPL57, ICE1, LOC152225, TRIM7, DUSP15, TNFAIP3, SH3BGRL, CASK, PLEKHA2, MPP2, CDK13, SLC4A1AP, CTDSP2, GATD1, LINC01558, PCDHB2, TRAF3, MTUS1, FAM171A1, HPD, ELMOD1,
MAT2A, TANGO6, NFATC2, RALY, SYT9, H4C12, MRPL11, TBC1D4, TBX2, SPCS1, PPP3CC, H3C11, PSMB5, CTDSPL2, STK33, CKS2, LOC91149, MYO1D, ZNF568, ZDHHC14, TNRC18, KAT6B, KAT6A, GK5, KLHL18,
GBX2, LOC100302401, PPFIA3, PIR, MIR212, CFAP77, CNTNAP3B, ADAM32, RNPS1, PAPSS2, UBR3, SRD5A3, PAPOLB, RPS27L, SYN1, PARP3, SYPL2, KCNT2, LOC729234, FREM3, STAG3L4, IFT74, SNTB1, MAPDA, FBLN5,
PLPP3, HAS2, RAB40C, AKIRIN2-AS1, HSD17B7, BCL11B, SMYD2, GLYCTK, KDM6A, IRAK3, PRSS23, FBN2, HEXD, H4C9, IFNLR1, TAF6, PTMA, ELL3, SVEP1, HERC5, C1RL-AS1, CNKSR2, AOX1, PABPC3, HMSD,
ACVR2B, SNORD54, MEMO1, SLC2A10, MAPK1, PCDHGA6, ANKS1B, POLA1, LY6E-DT, CHST3, MYOF, RNF217-AS1, RPL24, SNORA14B, SWSAP1, PHKA1, BOD1L1, NAP1L1, IRF1, TTLL11, SPRED1, FLJ35024, TUBA8, LRIG3, WASH2P,
FGF2, LOC202181, RUNDC3B, HEXA, CEMIP2, FAM222A, LOC646762, MPC2, HDHD3, ZFX, RABEP2, RAI1, RAVER2, ZNF417, FBXL13, PITX3, CNTN5, TMEM42, B4GALNT4, CNPY3, MIR30A, SETMAR, MT1M, CYP46A1, ZBTB16,
ZNF510, CYP2J2, CCDC85B, PGAP3, RAP2B, NME3, CXXC4, SHISAL2A, GTF2H2C_2, TUBGCP6, CDH9, LOC550643, PSMD6, SLC38A3, ADRA1B, ECI1, ZNF33B, OCEL1, FBXL8, RIBC1, HMGN4, TAB2, SPATA32, FAM117B, TENT4B,
DEUP1, INGX, ZSWIM8, ZNF286B, LOC100505854, CTNS, LRFN4, HS3ST3B1, RNF103-CHMP3, ZNF503-AS2, NOS1AP, LAMTOR5, CD24, PFN4, LOC402160, MIR3678, NEDD4, ABHD1, COL6A4P1, CDK11A, LMNB1, SDC1, METTL24, COL11A1, ZNF544,
E2F5, ACBD7, CTDSP1, GPR37, PGBD2, PTGS1, RALGAPA1, AP1S3, TP53I3, TNRC6A, HIF3A, MIR99B, ALDH9A1, SIM1, LAD1, ARHGEF37, KCNMB4, LRP3, ZNF771, ICOSLG, SLC2A13, UPP1, CDK2AP2, ITGB5, NPC1,
LENG1, HSPA1L, LOC100130451, PSMD14, DOK5, CREB3L1, MRPL45, PKIA, GPR107, RNF40, LPP-AS2, RBM3, C20orf96, TMEM123, AP5B1, RANBP3L, FGF14, RFC4, SRRM2, FBXL7, TOR1AIP1, TLL1, TMC5, BCL9L, P3H4,
CRAMP1, ARSD, ALDOC, USF2, NEURL1, SNORD68, NDUFAF5, PCDHGB7, SNX25, APIP, LPAR4, AP3S2, RELN, MIIP, NAGLU, LOC100133091, BYSL, HERC1, GALNT4, ENO2, LOC729678, CFAP47, FMO5, ULK1, ARPC4,
PPT1, MAP6, NTN4, NFIA, ADIPOR1, ISY1, BPNT2, CACYBP, NUBP1, ALX1, VPS54, MTHFS, GUSBP5, ORC4, GLIDR, CGGBP1, CLHC1, BATF3, LOC643837, GPN3, SIRPA, GSDMD, LENG8, BSG, FAS-AS1,
LOC100131366, KLHL34, ZNF629, CDC123, MANSC1, LOC400456, CR1L, EFNA4, TYW1B, CDK5R2, DSC3, FKBP8, ERCC1, MIR125B1, ADRA2A, CFAP95, PMS2P5, CMTM6, KLF16, PRKCE, SLC71A1, FST, H4C3, SPATA2, DNAJC28,
CD70, MAP3K21, BMP7, CCDC22, SLF2, TOE1, LYPD6B, IFT70B, ASAH2B, BCO2, MBD3, LOC439994, ALKBH7, ADCY9, ZBTB26, GTPBP3, LOC100294362, CHD3, MAPKAPK2, RESF1, MAF, FMNL1, STPG2, RANBP1, ZNF829,
MYNN, CIMIP6, STC2, JOSD1, METTL18, TMT1A, LOC100507462, ZNF570, OBSL1, GLUD2, EPC2, UBE2B, TSPYL1, SFRP2, MEIS3, SCAND2P, NUP42, PPDPF, ZNF365, TRIM36, GJC3, LOC338799, UBE2H, ACY3, ARRDC2,
INSYN2B, TIMELESS, WDR72, TUBGCP4, SNORD55, P4HTM, PCDHGA10, HDAC4, COL14A1, GARIN5A, AKAP8, NALF1, CERS5, INTS13, RASA1, ZNF134, KCNJ12, NUP160, ANKLE2, WHAMMP2, FYTTD1, LY6S-AS1, ARMCX5, MBNL3, LOC100505933,
LOC93622, MAPRE2, GPR83, YME1L1, MED24, C1orf87, NEMP2, DNAI1, ST6GAL1, LTBP2, LOC442421, ANKRD13C-DT, MRPL4, CHDH, VTA1, PI4K2A, PLEKHO1, SNRPD3, LINC02913, SEMA3C, RABL2B, HYI, RYR3, ACTC1, ACMSD,
ADO, ARFGAP2, DPY19L2P4, AGPAT5, BACE2, BICD1, SHFL, PTPN21, ESPL1, KIAA0586, TCEA1, CTBP1-DT, NPBWR1, SEMA4B, KAAG1, P2RY6, FAM185A, MIR760, ZNF471, SH3GLB1, RPL27A, ELAPOR1, FASTKD2, C4orf36, SH2D5,
SCGN, APOM, ENPP2, DIS3, NUDT5, AUTS2, ZCCHC2, LPP, ZNF740, EVC, MLEC, CT62, KIRREL2, UNC80, BAK1, DMXL1, SLC22A23, PILRB, TMEM74, ZNF514, ARIH2OS, PSMD13, ANKRD20A8P, NAA16, CCDC142,
FBXL15, ZNF717, FZD8, FZD7, CCNJ, SELENOH, MIR933, IMP4, MPPE1, CWH43, CPS1, GPX7, SLC12A5, ZSWIM7, CCDC174, GSTP1, NAP1L3, TUBGCP2, LOC100128191, FRY, OXSR1, DNAH12, FRMPD4, DNAJC6, ARID2,
SCN1B, SHPRH, PPFIBP2, FAAP24, RMND5A, TLCD5, ENKUR, HCN3, GNG8, LOC387723, MIR3665, KIF12, DACT2, THEM4, SUPT7L, FLJ35946, CTXN2, ADI1, EXOSC8, RARRES1, AP5M1, POLR2J, C11orf91, EGFEM1P, GPR161,
UGT8, LDB1, RAB27B, UBXN2B, C17orf107, UBE3C, TIGD1, MAIP1, HERPUD1, LOC283089, SOWAHA, ZFYVE28, KIF24, THBD, CCS, RAC1, SRSF8, TGFBR1, ELP6, COL7A1, SERTAD4, STARD4, TM2D1, DORIP1, IGFBP3,
NAV1, FLT3LG, TMEM164, HEXIM2, CTC1, H2BC6, SNORD43, HNRNPUL2, LOC100287944, CRIP3, KHDRBS1, LOC100287482, SLC19A3, TMEM186, SCUBE2, DCC, AARD, DRC11, MED19, POLR1G, SLX4IP, C3orf62, CRABP2, SLC35E2B, CXCL3,
DIPK2A, IL12A, KIF9-AS1, ID3, PLEKHG2, FUT2BP, XKR8, LOC100630918, MAP1S, TRIM67, ZNF777, ABCE1, NFKB1, TIMM13, PLEKHH1, BAZ1A, DLGAP1-AS1, GALNT6, RASSF2, LOC100134368, ATP12A, ING5, KDM4A, PRKD1, RNF146,
MPZL3, CAPN1, H2AC13, GPS1, CCDC110, RPP38-DT, NFE2L3, LOC100287216, WSCD1, TMEM201, HSPA7, TTC9, SOX12, MIR484, LRFN2, G6PD, TTC31, ASXL3, PAGR1, SPATA33, MIR199A1, ARPC4-TTLL3, ZFP82, SRCAP, CCDC102A,
ANKS1A, SP110, PROSER2, CC2D2B, MAP3K1, CHSY1, POC1A, MIR574, PTCHD1, ARMCX5-GPRASP2, FAM111A, PLPP4, PIM3, CNTN4, CENPO, ZNF628, ARFGEF1, CDO1, MARCHF6, LRTOMT, RAET1K, MAP3K15, NIPAL4, H2BC18, BROX,
SLK, SELENBP1, MIR4664, ARHGAP31, PSCA, STRIP2, B9D1, LOC340544, CHRNA7, FBXO45, MEGF9, WBP4, MRI1, AAK1, DIP2C, ARHGAP20, TTC23L, JADE2, FER1L5, DRC8, SPACA5, GPN1, PRICKLE3, EPN2, COXFA4L3,
OPRL1, RNF215, CDCA2, DTX4, PIGT, HTT, ARMC6, DBIL5P, SLC41A1, EIF4G3, REV1, KNL1, PYGO1, FIGN, ST8SIA5, CFAP300, NTN3, CDC14B, CLEC2B, TGOLN2, RPRD1A, UPF2, ARHGEF17, BST1, RIC3,
CPED1, GPR137, ATP1B2, NONO, SFI1, ITPRIPL2, SDHAP3, CCDC138, TMEM45A, LRRC42, RPRD2, DARS2, CDH2, FJX1, HIPK2, FAM91A1, PTGFRN, TVP23B, CXCL14, PRSS35, IMMT, UPK1B, SYPL1, CEP68, RNF220,
LOC100128292, KCNN2, TMEM205, PROS1, SDK1, DKFZP434A062, SNHG4, FBXO11, SNORD61, TIMM8A, CENPBD1P, TIMM17B, PHF21A, MCM7, MOGAT1, PCDHGB4, YAP1, MYCNOS, PCDHGB1, FMC1, LOC440434, CMTM7, ASXL1, NUP62, MEAF6,
PDE8A, CERS2, MLLT1, PRTFDC1, ACOX1, AGTR1, ZFP41, ADPRH, SPATA24, MXRA5, BMPR2, CATSPER2P1, FRMPD1, TIPARP-AS1, COL19A1, AKAP13, MAP7, SHTN1, TMUB2, AGFG1, MNX1, ZFP69, SS18L1, TIMM9, CPEB2,
ADORA2A-AS1, TLK2, YJU2, MIR4505, CHAF1B, MATCAP2, ZNF286A, ERAP1, ZCCHC14, CCDC186, PKN3, LOC641298, NME6, SAP30, LTBR, LOC100302640, MIR92B, CCDC28A, ABHD12B, ISY1-RAB43, PCP4L1, ARID1A, SYCE2, LOC220906, TMEM35B,
ELAVL2, SSR4, KIF13B, NXPH2, GSE1, NAT14, ZNRF2P1, PRPF31, PANX1, ADGRE5, PPP6R3, GCNT2, FBXW8, ZIK1, B3GALT5, CPOX, ADARB2, BTBD9, OTULIN, WDR33, NUDT4B, ABHD6, DNAH10, SIAH2, VAMP4,
LOC100129845, LOC285074, SSH2, FAM161B, PARP9, ZDHHC21, DNAJC7, RAET1G, RPL23AP82, ZNF768, NCAPD2, MIR1204, SCRN3, LINC01465, FUNDC2, PRPF3, FAM120A2P, DUT, PHKA2, LAP3, ENDOG, POLR2J3, PCDHGB2, RPL23AP7, TSR1,
HEXIM1, DYRK3, PBX4, VGLL3, LOC100499177, HTR1E, CHST10, HTRA1, WDR70, WNT2, ITPKC, BMS1, ADORA2B, PTPRD, PRSS22, SCYL3, MT3, NEDD1, HTT-AS, KIF9, DRAM1, TRIM71, DNAAF19, TMEM59L, PGM5P2,
PDCD10, PDE1B, CAMK1G, ZNF765, RIMS1, ABCG4, NDP, ALKBH5, LOC728613, KBTBD11, FAHD2B, ATG12, BCAP29, REL-DT, LRBA, SP3, RPL23AP53, SYNGR2, GPAT3, ARHGAP11A, ZDHHC7, RASL10B, ZNF763, HOATZ, DNAH14,
NOVA1, NICN1, LOC728819, PRPS2, SLC25A14, H2AC14, LOC100133315, DPY19L3, RAB21, RBKS, ZNF773, KCNE5, MIS18BP1, DHFR2, ZNHIT1, DLG1, NSMAF, SGK3, TXLNA, PPP1R9A, GLUL, ABCB8, ZNF783, STK35, PRKG1,
NPRL2, LOC100128338, TBX20, CDH10, EIF1AX, TRAPPC2B, RAB12, KIF14, CERT1, ANKRD27, FIBCD1, ALDH5A1, DYNC1I1, PRDM10-DT, STAC, COLGALT2, CLUHP3, SCYL2, CLTC, LOC388630, FXR1, RHEB, STKLD1, ZNF431, RAB43,
ASPNAT, ZNF101, TMEFF1, SNX5, RNF138P1, CCNT1, ZNF547, CXCL2, PLOD2, MRPL48, SLC39A9, TBX21, NIPAL2, C1orf53, GDNF, PITPNC1, SVIL, DUSP2, TOMM6, MIR4683, CAPN15, SLC35A1, FOXP1, CFAP144, TGIF2-RAB5IF,
DLG4, PGAM1, TFAP2A, TMEM62, FHIP1A, ZNF16, LOC728392, TMEM64, TAF4, CFAP46, GDPD5, STK11, MRPS28, STX10, SMO, RPS10-NUDT3, TPRN, WHAMMP3, AGPAT1, SNORD60, C2CD5, FZD5, HEATR6, CCDC28B, BMP2,
ARHGEF12, WDR11, FLRT2, EDN2, NELFCD, ERICH6B, LIG3, RNF5P1, C1orf74, IRF7, PIGB, ZNF784, UBC, LINC00954, YPEL2, RPL39L, ENDOV, RBM20, CDNF, KIAA0319L, WNT9A, LGALSL, NFE2L2, LINC02872, HTR1B,
FAABTP, PPP1R3G, HTR7, LOC100289561, SLC24A3, ZNF41, P2RX5, COL25A1, DCAF12L1, LOC100133612, SCN3B, RRP7A, BOC, TACR1, SEPTIN3, ATXN10, RPS19, MIR21, ZNF793, DPF2, ATP10D, DNAH11, TPPP, KAT2B, COPA,
KLHDC1, ZNF252P-AS1, TARBP1, PHIP, SYN2, ALKAL2, NHLRC1, HTRA2, TMEM14B, CSRP1, TMEM185A, EPHB2, PTGR3, CMPK2, CASP9, AXIN1, EPM2A, ZNF608, IRX3, ANKK1, UBR5, MATR3, LOC100506686, EXOC5, PAIP1,
NDUFV2, MIR3613, CXCL1, TMEM150C, FABP5P3, DNAJC13, QKI, SGMS2, PMS1, FOXD1, CHRNA5, PEF1, RNF121, MTARC1, JHY, H2AC20, ACVRL1, STXBP6, STK11IP, CLPSL2, GGTA1P, SNORD75, EML1, LMAN2, MIR1292,
CCDC61, JARID2, ABCD2, MIR210, TMEM53, GCSH, FLJ36777, SERF2, DOCK1, MEIG1, SPATS2, DIS3L2, LRRFIP2, CPSF3, FDX1, INTS15, GLP1R, RPS10, LOC440925, RORB, ICA1L, ENOX1, NACAD, SNORA80B, KLHL35,
PAM, ZNF518A, LOC100287177, SRGAP1, PF4, ANKRD18A, RO60, TBC1D9B, NUMA1, NPL, TAF3, THBS2, UBLCP1, LOC100132111, DHDH, ADCY4, DGKZ, ESRRA, NFKBIZ, MAP3K6, ZBTB37, RBMS3, MIR3124, HMCN1, MBLAC1,
ALDH16A1, NCKAP5, MTNR1A, DGCR8, C1orf35, DIS3L, PTPMT1, ZNF444, ACBD3, CAP2, E2F6, ZFHX4, ASTN2, GARS1, MZT2A, LOC440600, GTF3C6, LRRC34, CHORDC1, DOCK2, RSPO3, HSD52, NELFA, SERTAD4-AS1, KRIT1,
CCDC87, RSPH3, GCDH, ZMYND12, DDX1, SESTD1, FMNL2, ANTKMT, RBMS1, MAPKAPK5, LYN, ENO4, AGO2, PCDH10, LPAR3, ZNF22-AS1, LOC154761, PLAU, DDHD2, MIR3656, MICOS13, AADAT, POLR2M, LOC100130855, VPS13B,
PCDHGA9, MRAP2, ACIN1, PLXNC1, WNT5A, GPR150, ARHGAP40, CRY1, BAALC-AS2, ENKD1, LOC100506783, CXXC1, CEP250, INPP5E, EPB41L3, SPEN-AS1, CDYL2, FAM219B, NPAS3, COQ6, WIZ, FANCE, KCNF1, LRRC71, NDFIP2,
LOC100506874, MOB2, SCCPDH, CEMIP, LOC643037, CHTF8, FGFR1, ZNF84, PLEKHM1P1, APBB1, CORO7-PAM16, SEC24B, CFAP68, TRIM28, MIR1470, ATF7IP, GORASP1, LRP11, THNSL2, PTPN3, ADAP2, SYNM, HAR1B, CENPT, WDR45,
ZMYND10, LSM11, SMIM13, ABCB10, ZNF702P, MIDEAS, MIR4449, ATP8A2, DYRK1A, KCNAB2, ARHGAP11B, MDGA1, EPSTI1, KDM7A, ZNF140, PNMT, MAPK6, PTBP2, SNORD25, ING1, ZNF782, STXBP5, SMAD3, SHISA2, REEP6,
DTX3, ACTL10, RAD21-AS1, UBN2, PLEKHB2, SMAGP, LRRC14B, TMEM139, GTF2H2C, VPS4A, PFDN4, LOC100129387, LINC00526, COL16A1, RUSC1-AS1, C1orf220, TYW1, STARD8, PDCD1LG2, ACAD11, TMEM86A, ORAI1, TMEM91, TBCK, MAP3K3,
MIR4492, ATOSA, CASZ1, PEX13, UCN3, CLSTN1, P2RY1, ZNF688, PLCB4, LRRC3B, NUP153, POM121, GJA3, NUCB2, MDFI, SCNN1G, SH2B1, ADGRV1, TJP2, FBXW11, MGC12916, CNTNAP2, H2BC26, THBS4, DHRS4L1,
CFTR, LOC375190, PPIL6, GJB6, SMIM10L2A, MAGI2, LRR1, ARMC5, TDRP, LINC02249, APP, PDE7A, GPATCH1, UNK, HS6ST3, TEX9, SUDS3, MIR4754, ZNF491, RASSF1, DAPK2, METTL8, ACP2, LOC440356, TBC1D30,
MARCHF8, ZNF605, MATCAP1, SGF29, MIR3936HG, SOWAHD, DEPDC7, POLG, PLOD3, PLSCR3, LOC100422737, HIP1R, TSPAN12, PACSIN1, COX10, SNORD50B, NPEPPS, TFAP2E, H3C3, KANK3, MKRN3, NUDT19, RIPOR2, LOC100289509, RTN4RL2,
CTSF, CNIH3, SLC1A3, SPTSSA, BAHD1, ZNF428, ANKRD36BP2, CFL1P1, CTNNBIP1, ZNF560, LOC100630923, LNPEP, UNC45A, FTSJ3, HIPK1, NAALAD2, PES1, MARK2P9, BMP3, LOC100130557, MKS1, TIPARP, TRPC4, PALS2, P2RX5-TAX1BP3,
FBRSL1, BCR, UTP4, GSX2, NOTCH2NLA, BCL10, CEP41, ZNF641, EOGT, PTCHD4, CACNB4, EXOSC6, LOC100506451, SNORA81, FAM184B, BOK-AS1, COL8A1, RAB3C, EWSR1, SLC37A2, DUSP19, PTPN11, GULP1, ILDR2, IRF8,
ISL1, LOC100129250, SLC71A3P, TRPA1, ZSWIM4, RNF19B, TMEM63A, ZNF354C, RXFP3, YBX1, LOC595101, SOWAHB, SERF2-C15ORF63, CSAD, TBXA2R, ARHGEF11, FAM76B, ZFAND3, SMC3, IFITM2, LOC404266, FLJ16779, LINC00240, KCTD8, OR2L13,
LOC100499484, CENPM, SLC6A4, RCAN1, ZNF2, NPHP3-AS1, C3orf38, MIR611, PPP2CB, EED, CEP63, NICOL1, MIR3661, ARHGAP10, FBXO25, ZNF165, ARHGEF26-AS1, ACP7, LOC400891, RBMS2, COX15, ART5, APOLD1, LAPTM4B, TAF5L,
CACNA1C, PRDM1, MIR4645, COX17, KCNQ5, RASSF10, CLVS2, SNORA78, ZYG11A, GRIA2, NR2C2, C17orf75, SPSB4, CDC25A, TMEM138, GPR19, LCORL, ZNF837, NR2F6, RYBP, LHFPL1, FBXO30, ZGPAT, LOC643339, NIM1K,
CASD1, GALNT12, FRMD3, SNRPC, DELE1, SLC2A4, LAPTM4A, LRRTM1, MIR1248, ST3GAL6, SHISA9, DGKG, BMP8B, MFSD6, MPHOSPH10, PPP2R3C, LOC100132352, LOC100507557, FBXL19, DIRC3, LOC100129620, NMB, ZNF322, LOC100192378, TPD52,
DKK1, TNIK, MRPS12, SDHAP1, DUS4L, KBTBD3, CTBP2, PRR15L, NUDT15, LOC284408, FRRS1L, PPP1R12A, LOC100131193, EBLN3P, ARL6, ZYX, LOC100288432, ST7, ADGRA3, SPMAP1, KLHL17, IRS2, MIS12, TP53INP1, MGC16275,
PNPLA4, PLAA, HLA-L, SMIM10, CIBAR1-DT, GYG1, LRAT, IDI1, PAQR5, ARHGAP17, USP34
